Organism: Sus scrofa
Source: Gene Ontology annotations
Aspect: biological process
Evidence codes: IEA electronic annotation

Genes annotated directly (1):
- USP25 (ubiquitin specific peptidase 25): involved in, IEA

GO term: negative regulation of interleukin-17-mediated signaling pathway
Any process that stops, prevents or reduces the frequency, rate or extent of interleukin-17-mediated signaling pathway.
Identifier: GO:1903882
Synonyms: down regulation of IL-17-mediated signaling pathway; down regulation of IL-17-mediated signalling pathway; down regulation of interleukin-17-mediated signaling pathway; down regulation of interleukin-17-mediated signalling pathway; down-regulation of IL-17-mediated signaling pathway; down-regulation of IL-17-mediated signalling pathway
Parent terms: is a negative regulation of cytokine-mediated signaling pathway; is a regulation of interleukin-17-mediated signaling pathway
Regulates: negatively regulates interleukin-17-mediated signaling pathway
